Organism: Homo sapiens
Source: Gene Ontology annotations
Aspect: molecular function
Evidence codes: IBA biological aspect of ancestor; IDA direct assay; IEA electronic annotation

Genes annotated directly (1):
- PGGHG: enables, IDA PMID:26682924; IEA; IBA

GO term: protein-glucosylgalactosylhydroxylysine glucosidase activity
Catalysis of the reaction: H2O + protein alpha-D-glucosyl-1,2-beta-D-galactosyl-L-hydroxylysine = protein beta-D-galactosyl-L-hydroxylysine + beta-D-glucose. The enzyme specifically hydrolyzes glucose from alpha-D-glucosyl- (1->2)-beta-D-galactosyl disaccharide units that are linked to hydroxylysine residues of collagen and collagen-like proteins.
Identifier: GO:0047402
Parent terms: is a glucosidase activity; is a catalytic activity, acting on a protein
